Disease: polycystic kidney disease 8
Species: Xenopus tropicalis
Database: Alliance of Genome Resources disease annotations
Description: An autosomal dominant polycystic kidney disease that is characterized by enlarged kidneys, arterial hypertension, and kidney failure and that has material basis in heterozygous mutation in the NEK8 gene on chromosome 17q11.
Identifier: DOID:0051081
Synonyms: PKD8
Parent terms: is a autosomal dominant polycystic kidney disease
Evidence codes: IEA electronic annotation

Associated genes (1):
- nek8 (NIMA-related kinase 8): implicated via orthology, IEA based on NEK8 (Hsa)
